GO term: vocal learning
Species: Sus scrofa
Database: Gene Ontology annotations
Description: A behavioral process whose outcome is a relatively long-lasting behavioral change whereby an organism modifies innate vocalizations to imitate sounds produced by others.
Identifier: GO:0042297
Parent terms: is a auditory behavior; is a imitative learning; is a learned vocalization behavior or vocal learning
Aspect: biological process
Evidence codes: IEA electronic annotation

Genes annotated directly (3):
- HTT (huntingtin): involved in, IEA
- NRXN1 (neurexin 1): involved in, IEA
- STRA6 (signaling receptor and transporter of retinol STRA6): involved in, IEA
